Set: RPLP0P6
Species: Homo sapiens
Database: Harmonizome dataset Pathway Commons Protein-Protein Interactions
Description: ribosomal protein, large, P0 pseudogene 6.  (NCBI Entrez Gene Database, 220717)
Link: http://www.ncbi.nlm.nih.gov/gene/220717
Set type: interacting protein
Association: protein-protein associations from low-throughput or high-throughput protein-protein interaction data
Measurement: association by data aggregation

Genes (90):
ABCC5, ACTB, ACTBL2, ARG1, ATAD3C, CALM1, CKB, DAP3, EEF1A1, EEF1A1P5, EEF1A2, ESR1, ESR2, EXOSC4, FBL, GNB1, GNB2, GNB3, GNB4, HNRNPA2B1, HNRNPAB, HSP90AA1, HSP90AB1, HSPA8, HSPD1,
IKBKG, IL25, IRS4, LDHB, LYZ, MAP3K1, MAP3K14, MAP3K7, MED17, MED30, MED4, MIF, MRPS15, MRPS17, MRPS2, MRPS22, MRPS27, MRPS31, MRPS35, MRPS6, MYH10, MYH9, MYL6, MYLK2, MYO1C,
NCOA3, NCOR1, NFKB2, NFKBIB, NISCH, NRIP1, PABPC5, PIK3CA, PIK3CB, PIK3R1, PIK3R2, PIK3R3, PLA2G7, PTCD3, RELA, RELB, RPL36AL, RPLP0, RPS11, RPS18, RPS20, RPS4X, RPS5, RUVBL1, RUVBL2,
SF1, STAU1, TBK1, TIMM50, TPI1, TRIM24, TUBA4A, TUBB, TUBB4B, UTP14A, WDR6, YWHAE, YWHAZ, ZC3HAV1, ZNHIT3
